Organism: Homo sapiens
Source: Probes & Drugs

Targets (4):
- AVPR2 (arginine vasopressin receptor 2): cellular pActivity 5.58
- OXTR (oxytocin receptor): cellular pActivity 7.29
- AVPR1B (arginine vasopressin receptor 1B): cellular pActivity 6.47
- AVPR1A (arginine vasopressin receptor 1A): agonist; biochemical pActivity 8.62; cellular pActivity 8.62; drug target

Compound: SELEPRESSIN
